Gene list: SIK1
Species: Homo sapiens
Database: Harmonizome dataset Pathway Commons Protein-Protein Interactions
Description: salt-inducible kinase 1.  (NCBI Entrez Gene Database, 150094)
Link: http://www.ncbi.nlm.nih.gov/gene/150094
Set type: interacting protein
Association: protein-protein associations from low-throughput or high-throughput protein-protein interaction data
Measurement: association by data aggregation

Genes (22):
- CAB39 (calcium binding protein 39)
- CRTC2 (CREB regulated transcription coactivator 2)
- ELAVL1 (ELAV like RNA binding protein 1)
- HDAC5 (histone deacetylase 5)
- HSPA1B (heat shock protein family A (Hsp70) member 1B)
- MAP3K7 (mitogen-activated protein kinase kinase kinase 7)
- MARK3 (microtubule affinity regulating kinase 3)
- NMNAT1 (nicotinamide nucleotide adenylyltransferase 1)
- PRKAA1 (protein kinase AMP-activated catalytic subunit alpha 1)
- PRKACA (protein kinase cAMP-activated catalytic subunit alpha)
- RPL3 (ribosomal protein L3)
- SIK3 (SIK family kinase 3)
- STK11 (serine/threonine kinase 11)
- STRADA (STE20 related adaptor alpha)
- STRADB (STE20 related adaptor beta)
- SUPT5H (SPT5 homolog, DSIF elongation factor subunit)
- TAB2 (TGF-beta activated kinase 1 (MAP3K7) binding protein 2)
- TP53 (tumor protein p53)
- UBC (ubiquitin C)
- VAPA (VAMP associated protein A)
- YWHAE (tyrosine 3-monooxygenase/tryptophan 5-monooxygenase activation protein epsilon)
- YWHAZ (tyrosine 3-monooxygenase/tryptophan 5-monooxygenase activation protein zeta)
